Organism: Aspergillus nidulans FGSC A4
Source: Gene Ontology annotations
Aspect: biological process
Evidence codes: IEA electronic annotation

Genes annotated directly: involved in, IEA (7):
ANIA_00747 ANIA_01104 ANIA_02731 ANIA_03149 ANIA_06841 ANIA_07047 ANIA_10159

Further genes annotated to more specific terms (32):
- sam50 (SAM complex subunit SAM50)
- mdm12 (ERMES complex subunit MDM12)
- ANIA_02991 (uncharacterized protein)
- tim21 (protein tim21)
- tom40 (TOM complex pore protein TOM40)
- ANIA_03375 (DnaJ domain protein)
- ANIA_10828 (mitochondrial import receptor subunit TOM7)
- ANIA_03803 (glutathione S-transferase family protein)
- ANIA_05588 (i-AAA protease YME1)
- ANIA_01892 (protein transporter TIM17)
- ANIA_08229 (membrane insertase OXA1)
- pam17
- tim10
- ANIA_06348 (protein transporter TIM23)
- ANIA_05724 (membrane insertase COX18)
- tom70 (putative mitochondrial outer membrane translocase receptor (TOM70))
- ANIA_06397 (BCS1 and AAA domain-containing protein)
- pam16
- grpE (mitochondrial nucleotide exchange factor MGE1)
- ANIA_00657 (putative mitochondrial outer membrane protein (Sam35))
- tim44 (protein translocase subunit TIM44)
- mdmB (protein mdmB)
- mmm1 (ERMES complex subunit MMM1)
- pam18 (protein pam18)
- ANIA_07360 (putative DnaJ domain protein (Mas5))
- tim50
- ANIA_07549 (BCS1 and AAA domain-containing protein)
- ANIA_03131 (bifunctional AAA family ATPase chaperone/translocase BCS1)
- ANIA_00559 (TOM complex receptor protein TOM20)
- ANIA_09118 (putative TOM core complex subunit Tom6)
- ANIA_04633 (MGR2/ROMO1 family protein)
- ANIA_01105 (mitochondrial import receptor subunit TOM22)

GO term: protein localization to mitochondrion
A process in which a protein is transported to, or maintained in, a location within the mitochondrion.
Identifier: GO:0070585
Synonyms: protein localisation in mitochondrion; protein localization in mitochondrion
Parent terms: is a protein localization to organelle
Child terms with annotated genes: protein import into mitochondrial matrix (18); protein insertion into mitochondrial membrane (18); beta barrel protein insertion into mitochondrial outer membrane (1)
